Structure: photoreceptor cell R1
Species: Drosophila melanogaster
Database: Alliance of Genome Resources curated wild-type expression
Description: Outer photoreceptor cell of the adult eye whose rhabdomere is located at the right angle vertex of the longer of the two parallel sides of the trapezoid of rhabdomeres in each ommatidium. It has a single axon that projects along a single lamina optic cartridge (Fischbach and Dittrich, 1989; Wolff and Ready, 1993).
Identifier: FBbt:00004213
Synonyms: lamina receptor cell R1; R1
Parent terms: is a outer photoreceptor cell
Child terms with annotated genes: rhabdomere R1 (1); photoreceptor cell R1 stalk (1)

Genes expressed here (39):
- gogo (golden goal): (pupal stage P7, immunohistochemistry) PMID:18341990; (pupal stage P6, immunohistochemistry) PMID:18341990
- Rh3 (Rhodopsin 3): (adult stage, immunohistochemistry) PMID:1403087; (adult stage, protein expression) PMID:1707759
- sina (seven in absentia): (third instar larval stage, immunohistochemistry) PMID:2146028; (pupal stage P7, immunohistochemistry) PMID:2146028
- so (sine oculis): (adult stage, immunohistochemistry) PMID:7896096; (third instar larval stage, immunohistochemistry) PMID:7896096
- Rh2 (Rhodopsin 2): (adult stage, protein function) PMID:1403087; (adult stage, protein expression) PMID:1707759
- trn (tartan): (third instar larval stage, in situ reporter) PMID:18350163; (third instar larval stage, immunohistochemistry) PMID:18350163
- chp (chaoptin): (pupal stage, RNA in situ) PMID:2143163; (larval stage, RNA in situ) PMID:2143163
- rtp (retinophilin): (adult stage, immunohistochemistry) PMID:20739554
- Trl (Trithorax-like): (pupal stage P6, immunohistochemistry) PMID:18033669; (pupal stage P7, immunohistochemistry) PMID:18033669
- Rh4 (Rhodopsin 4): (adult stage, protein expression) PMID:1403087
- rho (rhomboid): (prepupal stage P4, in situ reporter) PMID:1363086; (pupal stage P6, in situ reporter) PMID:1363086; 11 more
- dlg1 (discs large 1): (adult stage, immunohistochemistry) PMID:20127822; (adult stage, immunohistochemistry) PMID:18464935
- crp (cropped): (adult stage, in situ reporter)
- Syn (Synapsin): (adult stage, immunohistochemistry) PMID:20127822
- t (tan): (adult stage, immunohistochemistry) PMID:17154266
- lz (lozenge): (third instar larval stage, in situ reporter) PMID:27747375; (adult stage, in situ reporter) PMID:12118258
- boss (bride of sevenless): (pupal stage, immunohistochemistry) PMID:1857416; (third instar larval stage, immunohistochemistry) PMID:7680109
- B-H1 (BarH1): (third instar larval stage, immunohistochemistry) PMID:15302602
- sdk (sidekick): (pharate adult stage P8, immunohistochemistry) PMID:29361567; (pharate adult stage P9, immunohistochemistry) PMID:29361567; 2 more
- cdi (center divider): (prepupal stage, immunohistochemistry) PMID:17118962; (third instar larval stage, immunohistochemistry) PMID:17118962
- Bgb (Big brother): (third instar larval stage, immunohistochemistry) PMID:11526071
- Khc (Kinesin heavy chain): (adult stage, immunohistochemistry) PMID:20127822
- Eps-15 (Epidermal growth factor receptor pathway substrate clone 15): (adult stage, immunohistochemistry) PMID:20127822
- brp (bruchpilot): (adult stage, immunohistochemistry) PMID:20127822
- svp (seven up): (adult stage, in situ reporter) PMID:14636555; (larval stage, RNA in situ) PMID:2105166; 2 more
- aos (argos): (third instar larval stage, in situ reporter) PMID:1606617
- Appl (beta amyloid protein precursor-like): (larval stage, protein expression) PMID:2125311
- Pect (Phosphoethanolamine cytidylyltransferase): (day 0 of adulthood, immunohistochemistry) PMID:30737130
- Cpn (Calphotin): (adult stage, transcript expression) PMID:8094559; (adult stage, immunohistochemistry) PMID:8094559
- stan (starry night): (pupal stage P6, immunohistochemistry) PMID:12754514
- PlexA (Plexin A): (third instar larval stage, immunohistochemistry) PMID:20826677
- bif (bifocal): (third instar larval stage, immunohistochemistry) PMID:9271427
- Delta (delta): (third instar larval stage, RNA in situ) PMID:7619731; (third instar larval stage, immunohistochemistry) PMID:7619731
- Csp (Cysteine string protein): (adult stage, immunohistochemistry) PMID:20127822
- Cds (CDP-diacylglycerol synthase): (adult stage, in situ reporter) PMID:7816135; (adult stage, western) PMID:7816135
- ninaE (neither inactivation nor afterpotential E): (adult stage, in situ reporter) PMID:9159393; (adult stage, in situ reporter) PMID:10847683; 2 more
- Arr2 (Arrestin 2): (adult stage, immunohistochemistry) PMID:20869596
- dac (dachshund): (larval stage, immunohistochemistry) PMID:7821215
- elav (embryonic lethal abnormal vision): (adult stage, immunohistochemistry) PMID:1716300

Further genes annotated to more specific terms (2):
- crb (crumbs)
- fra (frazzled)
